Set: PMC9391581-mmc4.xlsx-WT KLF4 Vs GFP-activated-gene Name KLF4
Species: Homo sapiens
Database: Enrichr library Rummagene transcription factors
Study: PMC9391581
Set type: gene sets mined from supplementary tables of open-access papers
Resource: https://rummagene.com/

Genes (113):
- ACKR3 (atypical chemokine receptor 3)
- AIF1L (allograft inflammatory factor 1 like)
- AMZ1 (archaelysin family metallopeptidase 1)
- BEST2 (bestrophin 2)
- BICDL1 (BICD family like cargo adaptor 1)
- BMP6 (bone morphogenetic protein 6)
- CARNS1 (carnosine synthase 1)
- CD24 (CD24 molecule)
- CD52 (CD52 molecule)
- CD79A (CD79a molecule)
- CDSN (corneodesmosin)
- CEACAM1 (CEA cell adhesion molecule 1)
- CEACAM5 (CEA cell adhesion molecule 5)
- CEACAM6 (CEA cell adhesion molecule 6)
- CEACAM7 (CEA cell adhesion molecule 7)
- CGN (cingulin)
- CKB (creatine kinase B)
- CKM (creatine kinase, M-type)
- CLIC5 (CLIC family member 5)
- CNFN (cornifelin)
- COMP (cartilage oligomeric matrix protein)
- CPLX1 (complexin 1)
- DLX3 (distal-less homeobox 3)
- DMKN (dermokine)
- DSP (desmoplakin)
- DYSF (dysferlin)
- ELF3 (E74 like ETS transcription factor 3)
- ENHO (energy homeostasis associated)
- EPPK1 (epiplakin 1)
- ESAM (endothelial cell adhesion molecule)
- ESPN (espin)
- FAM25A (family with sequence similarity 25 member A)
- FAM25C (family with sequence similarity 25 member C)
- FAM25G (family with sequence similarity 25 member G)
- FBP1 (fructose-bisphosphatase 1)
- FLT1 (fms related receptor tyrosine kinase 1)
- GCNT3 (glucosaminyl (N-acetyl) transferase 3, mucin type)
- GJB3 (gap junction protein beta 3)
- GJB4 (gap junction protein beta 4)
- GPR17 (G protein-coupled receptor 17)
- HPCAL4 (hippocalcin like 4)
- HSPA12B (heat shock protein family A (Hsp70) member 12B)
- HYAL1 (hyaluronidase 1)
- IGSF3 (immunoglobulin superfamily member 3)
- IGSF9 (immunoglobulin superfamily member 9)
- ITGB4 (integrin subunit beta 4)
- ITGB7 (integrin subunit beta 7)
- KLK11 (kallikrein related peptidase 11)
- KLK13 (kallikrein related peptidase 13)
- KLK14 (kallikrein related peptidase 14)
- KLRG2 (killer cell lectin like receptor G2)
- KRT13 (keratin 13)
- KRT6A (keratin 6A)
- KRT6B (keratin 6B)
- KRT6C (keratin 6C)
- LAD1 (ladinin 1)
- LCN2 (lipocalin 2)
- LIMS2 (LIM zinc finger domain containing 2)
- LINGO1 (leucine rich repeat and Ig domain containing 1)
- LRRC15 (leucine rich repeat containing 15)
- LTF (lactotransferrin)
- LY6D (lymphocyte antigen 6 family member D)
- LY6G6C (lymphocyte antigen 6 family member G6C)
- MAL (mal, T cell differentiation protein (MAL blood group))
- MUC3A (mucin 3A, cell surface associated)
- MUC3B (mucin 3B, cell surface associated)
- MYO5B (myosin VB)
- NCF2 (neutrophil cytosolic factor 2)
- NECTIN4 (nectin cell adhesion molecule 4)
- NSG1 (neuronal vesicle trafficking associated 1)
- OVOL1 (ovo like transcriptional repressor 1)
- P2RY2 (purinergic receptor P2Y2)
- PCDH1 (protocadherin 1)
- PI16 (peptidase inhibitor 16)
- PKP1 (plakophilin 1)
- PPL (periplakin)
- PPP1R3G (protein phosphatase 1 regulatory subunit 3G)
- PRELP (proline and arginine rich end leucine rich repeat protein)
- PRRT4 (proline rich transmembrane protein 4)
- PSG1 (pregnancy specific beta-1-glycoprotein 1)
- PSG3 (pregnancy specific beta-1-glycoprotein 3)
- PSG4 (pregnancy specific beta-1-glycoprotein 4)
- PSG6 (pregnancy specific beta-1-glycoprotein 6)
- PSG7 (pregnancy specific beta-1-glycoprotein 7)
- PSG8 (pregnancy specific beta-1-glycoprotein 8)
- PSG9 (pregnancy specific beta-1-glycoprotein 9)
- PTHLH (parathyroid hormone like hormone)
- REEP1 (receptor accessory protein 1)
- RETREG1 (reticulophagy regulator 1)
- RGCC (regulator of cell cycle)
- SACK1A (scaffolding CK1 anchoring protein A)
- SCARA5 (scavenger receptor class A member 5)
- SCEL (sciellin)
- SGCG (sarcoglycan gamma)
- SLAMF9 (SLAM family member 9)
- SLC17A7 (solute carrier family 17 member 7)
- SLCO4A1 (solute carrier organic anion transporter family member 4A1)
- SLPI (secretory leukocyte peptidase inhibitor)
- SLURP1 (secreted LY6/PLAUR domain containing 1)
- SPINK1 (serine peptidase inhibitor Kazal type 1)
- TGM1 (transglutaminase 1)
- TGM5 (transglutaminase 5)
- TLX2 (T cell leukemia homeobox 2)
- TRIM29 (tripartite motif containing 29)
- TRPV1 (transient receptor potential cation channel subfamily V member 1)
- TSPAN1 (tetraspanin 1)
- TTC9 (tetratricopeptide repeat domain 9)
- UPK1B (uroplakin 1B)
- UPK3B (uroplakin 3B)
- WIPF3 (WAS/WASL interacting protein family member 3)
- WNT16 (Wnt family member 16)
- WNT9A (Wnt family member 9A)
- ZBTB7C (zinc finger and BTB domain containing 7C)
